protein secretion by the type V secretion system
Pseudomonas aeruginosa PAO1, Gene Ontology annotations

The process in which proteins mediate their own secretion across the outer membrane through a beta-barrel pore structure formed by the C-terminal domain of the protein precursor. Following passage across the outer membrane, the mature protein is released from the pore by an autocatalytic activity. Proteins secreted by the Type V system are first translocated across the plasma membrane by the Sec pathway.

Identifier: GO:0046819
Synonyms: autotransporter system; protein secretion by the autotransporter system; protein secretion by the type V protein secretion system; type V protein secretion system
Parent terms: is a protein secretion; is a protein transport across the cell outer membrane
Aspect: biological process
Evidence codes: IBA biological aspect of ancestor; IDA direct assay; IMP mutant phenotype

Genes annotated directly (3):
- PA0692 (hypothetical protein): involved in, IMP PMID:25009238; IBA
- plpD (patatin-like protein): involved in, IDA PMID:20192961
- PA0690 (hypothetical protein): involved in, IMP PMID:25009238

Genes annotated directly: involved in, IBA (4):
PA4540 PA4624 PA2463 PA0040
